# GOMF_FRUCTOSE_TRANSMEMBRANE_TRANSPORTER_ACTIVITY

Organism: Homo sapiens
Source: MSigDB 2026.2.Hs, GO molecular function

fructose transmembrane transporter activity

Members (8):
SLC2A9, SLC2A7, SLC2A5, SLC2A8, SLC5A10, SLC2A2, SLC2A11, SLC2A6

Exact source: GO:0005353
